Organism: Homo sapiens
Source: Harmonizome dataset GeneRIF Biological Term Annotations
Set type: biological term
Association: gene-biological term associations from literature-supported statements describing functions of genes
Measurement: association by literature curation

Genes (7):
CXCL9 GC IFNB1 IFNL3 IL10 ITPA STAT1

Gene set: peginterferon
